# WDR5 (WD repeat domain 5) (part 1 of 3)

Organism: Homo sapiens
Source: TFLink, small- and large-scale evidence

Targets (7897):
A1BG, AAAS, AAGAB, AAMDC, AAMP, AAR2, AARS1, AARS2, AARSD1, AASDH, AASDHPPT, AATF, ABCA1, ABCA2, ABCA3, ABCA7, ABCB10, ABCB6, ABCB8, ABCC10, ABCC3, ABCC4, ABCC5, ABCD1, ABCD2,
ABCD3, ABCE1, ABCF1, ABCF2, ABCF3, ABCG1, ABHD1, ABHD10, ABHD11, ABHD13, ABHD14A, ABHD14A-ACY1, ABHD14B, ABHD16A, ABHD17B, ABHD18, ABHD2, ABHD3, ABHD5, ABHD8, ABITRAM, ABLIM2, ABLIM3, ABRACL, ABT1,
ABTB2, ACAA1, ACAA2, ACACA, ACAD10, ACAD8, ACAD9, ACADM, ACADSB, ACAP2, ACAP3, ACAT1, ACAT2, ACBD3, ACBD4, ACBD5, ACBD7, ACCS, ACD, ACE, ACIN1, ACKR2, ACLY, ACO1, ACO2,
ACOT13, ACOT2, ACOT7, ACOT8, ACOX1, ACOX3, ACP1, ACP2, ACP6, ACSF3, ACSS2, ACTL6A, ACTL8, ACTMAP, ACTN1, ACTN3, ACTN4, ACTR1A, ACTR1B, ACTR2, ACTR3B, ACTR3C, ACTR5, ACVR1, ACVR1B,
ACVR2B, ACY1, ACYP1, ACYP2, ADA, ADAD2, ADAM10, ADAM15, ADAM17, ADAMTS14, ADAMTSL4, ADAMTSL5, ADAP2, ADAR, ADARB1, ADAT2, ADCK1, ADCK2, ADCK5, ADCY3, ADCY7, ADD1, ADGRA2, ADGRA3, ADGRB3,
ADGRE1, ADGRF3, ADGRL1, ADGRV1, ADIPOR2, ADK, ADNP, ADO, ADORA1, ADORA2A, ADPGK, ADPRHL1, ADPRM, ADPRS, ADRA2C, ADRB1, ADRM1, ADSL, AEBP2, AEN, AFF1, AFF4, AFG1L, AFG2A, AFG2B,
AFG3L2, AFMID, AFTPH, AGA, AGAP3, AGBL4, AGBL5, AGFG2, AGGF1, AGK, AGO1, AGO3, AGPAT1, AGPAT4, AGPAT5, AGPS, AGRN, AGTPBP1, AGTRAP, AHCTF1, AHCY, AHCYL1, AHCYL2, AHI1, AHNAK,
AHRR, AHSA1, AIDA, AIFM1, AIMP1, AIMP2, AIRIM, AJUBA, AK2, AK3, AK6, AKAP1, AKAP10, AKAP11, AKAP13, AKAP17A, AKAP19, AKAP3, AKAP8, AKAP8L, AKAP9, AKIRIN2, AKR1A1, AKR1D1, AKR1E2,
AKR7A2, AKT1, AKT1S1, AKT2, AKTIP, ALAS1, ALDH16A1, ALDH1A3, ALDH1B1, ALDH4A1, ALDH5A1, ALDH6A1, ALDH9A1, ALDOA, ALG1, ALG10, ALG11, ALG12, ALG14, ALG2, ALG3, ALG5, ALG6, ALG8, ALG9,
ALKBH2, ALKBH3, ALKBH4, ALKBH5, ALKBH6, ALKBH7, ALKBH8, ALOX5, ALYREF, AMBRA1, AMD1, AMDHD2, AMER1, AMN1, AMOT, AMPD2, AMZ2, ANAPC1, ANAPC10, ANAPC11, ANAPC15, ANAPC16, ANAPC2, ANAPC5, ANGEL1,
ANGEL2, ANGPTL6, ANK3, ANKAR, ANKEF1, ANKFY1, ANKHD1, ANKHD1-EIF4EBP3, ANKLE1, ANKLE2, ANKMY2, ANKRD11, ANKRD12, ANKRD13A, ANKRD13B, ANKRD13C, ANKRD13C-DT, ANKRD13D, ANKRD16, ANKRD17, ANKRD23, ANKRD24, ANKRD26, ANKRD27, ANKRD28,
ANKRD34A, ANKRD36, ANKRD36B, ANKRD36C, ANKRD37, ANKRD39, ANKRD40, ANKRD46, ANKRD49, ANKRD52, ANKRD54, ANKS3, ANKS6, ANKZF1, ANLN, ANO10, ANO6, ANO7, ANO8, ANP32A, ANP32B, ANP32E, ANTKMT, ANXA11, ANXA2R,
ANXA4, ANXA5, ANXA6, AOC1, AP1G1, AP1G2, AP1M1, AP1S1, AP1S2, AP1S3, AP2A1, AP2A2, AP2B1, AP2M1, AP2S1, AP3B1, AP3B2, AP3D1, AP3M1, AP3M2, AP3S1, AP3S2, AP4B1, AP4E1, AP4M1,
AP5M1, AP5Z1, APBA3, APBB1IP, APBB3, APC, APEH, APELA, APEX1, APEX2, APH1A, API5, APLF, APLP1, APLP2, APMAP, APOM, APP, APPBP2, APPL1, APPL2, APRT, APTX, AQP11, AQR,
ARAF, ARAP1, ARAP3, AREG, ARF1, ARF3, ARF5, ARF6, ARFGAP1, ARFGAP2, ARFGAP3, ARFGEF2, ARFGEF3, ARFIP1, ARFIP2, ARFRP1, ARGLU1, ARHGAP1, ARHGAP12, ARHGAP19, ARHGAP26, ARHGAP33, ARHGAP4, ARHGAP44, ARHGAP45,
ARHGAP5, ARHGDIA, ARHGEF1, ARHGEF10, ARHGEF11, ARHGEF16, ARHGEF18, ARHGEF19, ARHGEF2, ARHGEF26, ARHGEF3, ARHGEF37, ARHGEF39, ARHGEF7, ARHGEF9, ARID1A, ARID1B, ARID2, ARID3B, ARID4A, ARID4B, ARID5A, ARIH1, ARIH2, ARK2N,
ARL1, ARL13B, ARL14EP, ARL15, ARL16, ARL17A, ARL2, ARL2-SNX15, ARL2BP, ARL3, ARL4A, ARL6, ARL6IP1, ARL6IP6, ARL8B, ARMC1, ARMC2, ARMC5, ARMC6, ARMC7, ARMC8, ARMC9, ARMCX3, ARMH1, ARMH4,
ARPC1B, ARPC2, ARPC3, ARPC4, ARPC4-TTLL3, ARPC5, ARPC5L, ARPP19, ARRB2, ARRDC2, ARRDC3, ARRDC4, ARSA, ARSD, ARSK, ARV1, ARVCF, ASAH1, ASAP2, ASB3, ASB6, ASCC1, ASCC3, ASCL4, ASDURF,
ASF1B, ASH1L, ASH2L, ASIC1, ASNS, ASNSD1, ASPH, ASPHD1, ASPM, ASPSCR1, ASS1, ASTN2, ASXL1, ASXL2, ATAD2, ATAD2B, ATAD3A, ATCAY, ATF1, ATF3, ATF4, ATF5, ATF6, ATF6B, ATF7,
ATF7-NPFF, ATF7IP2, ATG10, ATG101, ATG12, ATG13, ATG14, ATG16L1, ATG16L2, ATG2A, ATG3, ATG4A, ATG4B, ATG4C, ATG4D, ATG5, ATG7, ATG9A, ATIC, ATL2, ATL3, ATOSA, ATOX1, ATP13A1, ATP13A3,
ATP13A4, ATP1A1, ATP1B1, ATP1B3, ATP23, ATP2A1, ATP2A2, ATP2A3, ATP2B1, ATP2C2, ATP5F1A, ATP5F1B, ATP5F1C, ATP5F1D, ATP5F1E, ATP5IF1, ATP5MC1, ATP5MC2, ATP5ME, ATP5MF, ATP5MF-PTCD1, ATP5MG, ATP5MJ, ATP5MK, ATP5PB,
ATP5PD, ATP5PF, ATP5PO, ATP6AP1, ATP6AP2, ATP6V0A1, ATP6V0A2, ATP6V0B, ATP6V0C, ATP6V0D1, ATP6V0E1, ATP6V0E2, ATP6V1A, ATP6V1C1, ATP6V1D, ATP6V1E1, ATP6V1E2, ATP6V1F, ATP6V1G1, ATP6V1G2, ATP6V1G2-DDX39B, ATP6V1H, ATP7B, ATP8B3, ATP9B,
ATPAF1, ATPAF2, ATPSCKMT, ATR, ATRAID, ATRIP, ATRN, ATXN10, ATXN1L, ATXN2, ATXN2L, ATXN3, ATXN7, ATXN7L2, ATXN7L3, ATXN7L3B, AUNIP, AUP1, AURKA, AURKAIP1, AURKC, AVPI1, AXDND1, AXIN1, AZI2,
AZIN1, AZIN2, B3GALNT2, B3GALT4, B3GALT6, B3GAT3, B3GNT5, B4GALNT1, B4GALT1, B4GALT3, B4GALT4, B4GALT5, B4GALT6, B4GALT7, B4GAT1, B9D1, B9D2, BABAM1, BABAM2, BACH1, BAD, BAG1, BAG2, BAG3, BAG5,
BAG6, BAHCC1, BAHD1, BAIAP2, BAIAP2L1, BAMBI, BANF1, BANP, BAP1, BAP18, BARD1, BATF3, BAX, BAZ1B, BBC3, BBLN, BBOF1, BBS1, BBS10, BBS12, BBS2, BBS5, BBS9, BBX, BCAP29,
BCAP31, BCAR3, BCAS2, BCAS3, BCAS4, BCAT1, BCKDHA, BCKDHB, BCKDK, BCL10, BCL2, BCL2L1, BCL2L11, BCL2L13, BCL3, BCL6, BCL7B, BCL7C, BCLAF1, BCOR, BCR, BDP1, BECN1, BET1L, BEX4,
BFAR, BHLHE40, BICD1, BICD2, BICRA, BICRAL, BIN2, BIN3, BIRC2, BIRC5, BIRC6, BIVM, BKGD, BLM, BLOC1S1, BLOC1S3, BLOC1S4, BLOC1S6, BLTP1, BLTP2, BLTP3A, BLTP3B, BLVRB, BMAL1, BMERB1,
BMI1, BMP2K, BMP6, BMP8B, BMPR2, BMS1, BNIP1, BNIP2, BNIP3, BNIP3L, BOC, BOD1, BOD1L1, BOLA1, BOLA3, BOP1, BORA, BORCS7, BORCS7-ASMT, BORCS8, BPGM, BPTF, BRAF, BRAP, BRCA1,
BRCA2, BRD10, BRD2, BRD8, BRF1, BRF2, BRI3, BRI3BP, BRINP2, BRIP1, BRIX1, BRK1, BRME1, BRMS1, BRMS1L, BROX, BRPF1, BRPF3, BRSK1, BRWD1, BSCL2, BSDC1, BSG, BST2, BTAF1,
BTBD10, BTBD19, BTBD2, BTBD6, BTBD7, BTD, BTF3L4, BTG1, BTG2, BTG3, BTK, BTN2A1, BTN2A2, BTN3A2, BTNL9, BTRC, BUB1B, BUB3, BUD13, BUD31, BYSL, BZW1, BZW2, C10orf143, C11orf24,
C11orf68, C11orf71, C11orf98, C12orf43, C12orf57, C12orf60, C12orf76, C14orf119, C14orf39, C14orf93, C15orf40, C15orf61, C16orf95, C17orf58, C17orf67, C17orf75, C18orf21, C19orf12, C19orf25, C19orf38, C19orf44, C19orf47, C19orf48P, C19orf53, C19orf73,
C19orf81, C1D, C1GALT1C1, C1orf105, C1orf159, C1orf174, C1orf216, C1orf35, C1orf50, C1orf53, C1orf74, C1QL4, C1QTNF2, C1QTNF6, C1RL, C2, C21orf58, C21orf91, C22orf23, C22orf39, C2CD2, C2CD3, C2CD5, C2orf42, C2orf68,
C2orf76, C2orf81, C2orf92, C3, C3orf18, C3orf38, C4orf46, C5orf22, C5orf34, C6orf120, C6orf136, C6orf47, C6orf52, C6orf62, C7orf25, C8orf44, C8orf58, C8orf82, C8orf88, C9orf40, C9orf43, C9orf72, C9orf78, C9orf85, CA11,
CA13, CAB39, CAB39L, CABLES2, CACNA1G, CACNA2D3, CACNA2D4, CACNB1, CACTIN, CACUL1, CACYBP, CAD, CADM2, CAGE1, CALCOCO1, CALM1, CALM2, CALM3, CALR, CALR3, CALU, CAMK1, CAMK2G, CAMK2N1, CAMK2N2,
CAMKK2, CAMKMT, CAMLG, CAMSAP1, CAMSAP2, CAMTA1, CAMTA2, CAND1, CANT1, CANX, CAP1, CAPG, CAPN12, CAPN15, CAPN7, CAPNS1, CAPRIN2, CAPS2, CAPSL, CAPZA1, CAPZA2, CARD10, CARD19, CARD8, CARINH,
CARM1, CARMIL1, CARNMT1, CARS1, CARS2, CASC3, CASD1, CASP2, CASP6, CASP9, CASS4, CAT, CATSPERD, CATSPERG, CBFB, CBLB, CBLL1, CBLN3, CBR4, CBX1, CBX4, CBX5, CBX6, CBX8, CC2D1A,
CC2D1B, CC2D2B, CCAR1, CCAR2, CCDC102B, CCDC106, CCDC107, CCDC112, CCDC12, CCDC121, CCDC122, CCDC124, CCDC125, CCDC126, CCDC127, CCDC134, CCDC137, CCDC142, CCDC146, CCDC148, CCDC150, CCDC157, CCDC159, CCDC163, CCDC167,
CCDC169, CCDC174, CCDC18, CCDC191, CCDC22, CCDC24, CCDC28A, CCDC28A-AS1, CCDC28B, CCDC39, CCDC40, CCDC43, CCDC47, CCDC51, CCDC57, CCDC59, CCDC6, CCDC61, CCDC69, CCDC7, CCDC77, CCDC8, CCDC82, CCDC83, CCDC85C,
CCDC86, CCDC87, CCDC88A, CCDC88B, CCDC88C, CCDC9, CCDC90B, CCDC91, CCDC92, CCDC93, CCDC97, CCHCR1, CCNB1IP1, CCNB2, CCNC, CCND3, CCNE1, CCNE2, CCNF, CCNG1, CCNG2, CCNH, CCNJ, CCNK, CCNL1,
CCNL2, CCNQ, CCNT1, CCNT2, CCNY, CCNYL1, CCS, CCSAP, CCSER2, CCT2, CCT3, CCT4, CCT5, CCT6B, CCT7, CCT8, CCZ1B, CD164, CD244, CD2BP2, CD320, CD37, CD46, CD47, CD55,
CD58, CD59, CD63, CDC123, CDC14B, CDC16, CDC20, CDC23, CDC25A, CDC25B, CDC25C, CDC27, CDC34, CDC37, CDC37L1, CDC42, CDC42BPA, CDC42BPG, CDC42EP4, CDC42SE1, CDC42SE2, CDC45, CDC50A, CDC6, CDC7,
CDC73, CDCA2, CDCA3, CDCA5, CDCA7, CDCA8, CDH1, CDH15, CDH24, CDHR2, CDIN1, CDIP1, CDK10, CDK11A, CDK11B, CDK13, CDK16, CDK17, CDK19, CDK2, CDK20, CDK2AP2, CDK4, CDK5, CDK5R1,
CDK5R2, CDK5RAP1, CDK5RAP2, CDK5RAP3, CDK6, CDK7, CDK8, CDK9, CDKL1, CDKL3, CDKL5, CDKN1A, CDKN2AIP, CDKN2C, CDKN2D, CDNF, CDO1, CDPF1, CDR2, CDT1, CDYL, CEACAM1, CEACAM21, CEBPA, CEBPG,
CEBPZ, CELF1, CELSR2, CELSR3, CEMP1, CENATAC, CENPA, CENPBD1P, CENPF, CENPH, CENPK, CENPL, CENPM, CENPN, CENPP, CENPQ, CENPS, CENPS-CORT, CENPT, CENPU, CENPV, CENPX, CEP104, CEP131, CEP135,
CEP152, CEP162, CEP164, CEP170, CEP170B, CEP19, CEP250, CEP290, CEP295, CEP43, CEP44, CEP55, CEP57, CEP57L1, CEP68, CEP78, CEP83, CEP85, CEP89, CEP95, CEPT1, CERS2, CERS5, CERS6, CERT1,
CES2, CETN2, CETN3, CFAP119, CFAP184, CFAP20, CFAP20DC, CFAP210, CFAP298, CFAP298-TCP10L, CFAP299, CFAP36, CFAP410, CFAP43, CFAP52, CFAP57, CFAP68, CFAP73, CFAP92, CFAP96, CFAP97, CFDP1, CFL1, CFL2, CGB7,
CGGBP1, CHAC1, CHAC2, CHAF1A, CHAMP1, CHCHD1, CHCHD2, CHCHD3, CHCHD4, CHCHD5, CHCHD7, CHCT1, CHD1, CHD1L, CHD2, CHD4, CHD6, CHD8, CHD9, CHEK1, CHEK2, CHERP, CHFR, CHID1, CHKA,
CHKB, CHKB-CPT1B, CHLSN, CHM, CHML, CHMP1A, CHMP1B, CHMP2A, CHMP3, CHMP4A, CHMP4B, CHMP4C, CHMP5, CHMP7, CHP1, CHPF, CHPF2, CHRAC1, CHRNB1, CHST12, CHST2, CHSY1, CHTF8, CHTOP, CHURC1,
CHURC1-FNTB, CIAO2A, CIAO2B, CIAO3, CIC, CIDEB, CILK1, CILP2, CIMIP6, CINP, CIP2A, CIRBP, CIRSR, CISD1, CISD2, CIT, CITED2, CIZ1, CKAP2, CKAP2L, CKB, CKLF, CKLF-CMTM1, CKS1B, CKS2,
CLASP1, CLASP2, CLASRP, CLCC1, CLCN2, CLCN6, CLCN7, CLDN4, CLDN6, CLEC16A, CLHC1, CLIC1, CLIC5, CLIP1, CLK2, CLK3, CLMB, CLN3, CLN5, CLN6, CLN8, CLNS1A, CLOCK, CLP1, CLPB,
CLPP, CLPTM1L, CLPX, CLSPN, CLSTN3, CLTA, CLTC, CLTCL1, CLVS1, CMC1, CMC2, CMIP, CMTR1, CMTR2, CNBD2, CNBP, CNIH1, CNIH3, CNN3, CNNM2, CNNM3, CNOT1, CNOT10, CNOT12, CNOT2,
CNOT3, CNOT4, CNOT6, CNOT6L, CNOT7, CNOT8, CNOT9, CNPPD1, CNPY2, CNPY3, CNPY4, CNST, CNTD1, CNTLN, CNTN1, CNTNAP2, CNTRL, COA1, COA3, COA4, COA6, COA7, COA8, COASY, COCH,
COG1, COG2, COG3, COG4, COG6, COG8, COIL, COL16A1, COL6A2, COL6A5, COL9A1, COL9A2, COLEC11, COMMD1, COMMD10, COMMD2, COMMD3, COMMD3-BMI1, COMMD4, COMMD5, COMMD6, COMMD8, COMMD9, COMT, COMTD1,
COP1, COPA, COPB1, COPB2, COPE, COPG1, COPG2, COPRS, COPS2, COPS3, COPS4, COPS5, COPS6, COPS7A, COPS7B, COPS8, COPS9, COPZ1, COQ10A, COQ10B, COQ2, COQ4, COQ6, COQ7, COQ8A,
COQ8B, CORO6, CORO7, CORO7-PAM16, COTL1, COX10, COX14, COX16, COX17, COX18, COX19, COX20, COX4I1, COX5B, COX6B1, COX6B2, COX6C, COX7A2, COX7C, COX8A, COXFA4, CP, CPD, CPEB1, CPEB2,
CPEB4, CPLANE2, CPM, CPNE1, CPNE3, CPNE7, CPQ, CPSF1, CPSF2, CPSF3, CPSF4, CPSF6, CPT1A, CPT2, CPTP, CRAT, CRBN, CREB1, CREB3L2, CREB3L3, CREB3L4, CREBBP, CREBL2, CREBRF, CREG1,
CRELD1, CRELD2, CREM, CRHR1, CRIPAK, CRIPT, CRK, CRKL, CRLF3, CRLS1, CROT, CRTAP, CRTC1, CRTC2, CRTC3, CRY1, CRY2, CRYBG2, CRYBG3, CRYGN, CRYL1, CRYZ, CRYZL1, CS, CSF1,
CSGALNACT2, CSK, CSKMT, CSMD1, CSNK1A1, CSNK1D, CSNK1E, CSNK1G2, CSNK2A1, CSNK2A2, CSNK2B, CSPP1, CSRNP2, CSRP1, CST3, CSTB, CSTF1, CSTF2T, CSTF3, CT45A3, CTBP1, CTBP2, CTC1, CTCFL, CTDNEP1,
CTDP1, CTDSP1, CTDSP2, CTDSPL2, CTH, CTIF, CTNNA1, CTNNB1, CTNNBL1, CTNS, CTPS1, CTPS2, CTSA, CTSB, CTSC, CTSD, CTSF, CTSH, CTTNBP2, CTTNBP2NL, CTU1, CTU2, CUEDC2, CUL1, CUL2,
CUL4A, CUL5, CUL7, CUL9, CUTA, CWC15, CWC22, CWC25, CWC27, CWF19L1, CXADR, CXCL16, CXCL2, CXorf38, CXXC1, CYB561, CYB561A3, CYB561D1, CYB561D2, CYB5A, CYB5B, CYB5D1, CYB5D2, CYB5R4, CYB5R5,
CYBRD1, CYC1, CYCS, CYLD, CYP1A1, CYP1B1, CYP2R1, CYP39A1, CYP46A1, CYP4V2, CYP51A1, CYREN, CYRIB, CYSRT1, CYTH2, CYTH3, CYYR1, CZIB, D2HGDH, DAAM1, DACT3, DAGLB, DALRD3, DAO, DAP3,
DAPK3, DAXX, DAZAP1, DAZAP2, DBF4B, DBI, DBN1, DBNDD2, DBNL, DBP, DBT, DCAF11, DCAF13, DCAF15, DCAF16, DCAF17, DCAF4, DCAF6, DCAF7, DCAKD, DCBLD2, DCK, DCLRE1A, DCLRE1B, DCLRE1C,
DCP1A, DCP1B, DCP2, DCPH1, DCTD, DCTN3, DCTN4, DCTN5, DCTN6, DCTPP1, DCUN1D2, DCUN1D4, DCUN1D5, DCXR, DDA1, DDAH1, DDB1, DDB2, DDHD2, DDIAS, DDIT3, DDIT4, DDOST, DDX1, DDX10,
DDX11, DDX19A, DDX19B, DDX21, DDX23, DDX24, DDX25, DDX28, DDX31, DDX39A, DDX39B, DDX3X, DDX41, DDX42, DDX46, DDX47, DDX49, DDX5, DDX50, DDX51, DDX54, DDX55, DDX56, DDX59, DDX60L,
DEAF1, DEDD, DEDD2, DEF8, DEGS1, DELE1, DEMA1, DENND10, DENND1B, DENND2C, DENND3, DENND4A, DENND6A, DEPDC1, DEPDC1B, DEPDC5, DEPDC7, DEPP1, DERA, DERL1, DERL2, DERL3, DERPC, DESI1, DESI2,
DET1, DEUP1, DEXI, DFFA, DFFB, DGAT1, DGAT2, DGCR2, DGCR6L, DGCR8, DGKA, DGKE, DGKG, DGKQ, DGKZ, DGLUCY, DGUOK, DHCR24, DHCR7, DHDDS, DHFR, DHODH, DHPS, DHRS1, DHRS11,
DHRS12, DHRS7B, DHTKD1, DHX15, DHX16, DHX29, DHX30, DHX33, DHX34, DHX35, DHX36, DHX37, DHX38, DHX40, DHX57, DHX58, DHX8, DHX9, DIABLO, DIAPH1, DIAPH3, DICER1, DIDO1, DIMT1, DIP2A,
DIP2B, DIPK2A, DIS3, DIS3L, DISP2, DIXDC1, DKKL1, DLD, DLG1, DLG4, DLGAP4, DLGAP5, DLL1, DLST, DLX1, DLX2, DMAC2, DMAC2L, DMAP1, DMC1, DMGDH, DMRTC2, DMTF1, DMWD, DMXL1,
DNA2, DNAAF1, DNAAF10, DNAAF11, DNAAF19, DNAAF3, DNAAF5, DNAAF8, DNAH14, DNAI3, DNAJA1, DNAJA2, DNAJA3, DNAJB1, DNAJB11, DNAJB12, DNAJB2, DNAJB4, DNAJB5, DNAJB9, DNAJC1, DNAJC10, DNAJC11, DNAJC12, DNAJC14,
DNAJC16, DNAJC17, DNAJC2, DNAJC25, DNAJC25-GNG10, DNAJC27, DNAJC28, DNAJC8, DNAL1, DNAL4, DNASE1, DNASE2, DNLZ, DNM1, DNM1L, DNM2, DNMT1, DNPEP, DNPH1, DNTTIP2, DOC2A, DOCK2, DOCK4, DOCK6, DOHH,
DOK1, DOK4, DOLK, DOLPP1, DONSON, DOP1B, DPAGT1, DPF1, DPF2, DPF3, DPH2, DPH6, DPH7, DPM3, DPP3, DPP6, DPP7, DPP8, DPP9, DPY19L3, DPY19L4, DPY30, DRAM1, DRAM2, DRAP1,
DRC10, DRC12, DRC2, DRC3, DRC4, DRC8, DRC9, DRG1, DRG2, DROSHA, DSCAML1, DSCC1, DSCR4, DSCR8, DSN1, DSTYK, DTD1, DTD2, DTL, DTNA, DTNB, DTNBP1, DTWD1, DUS1L, DUS2,
DUS3L, DUSP1, DUSP10, DUSP14, DUSP16, DUSP19, DUSP2, DUSP22, DUSP23, DUSP28, DUSP7, DVL1, DVL2, DXO, DYM, DYNC1H1, DYNC1I2, DYNC1LI2, DYNC2H1, DYNC2I1, DYNC2I2, DYNC2LI1, DYNLL1, DYNLRB1, DYNLRB2,
DYNLT2, DYNLT2B, DYNLT4, DYRK1A, DYRK1B, DYRK2, DYRK3, DZANK1, DZIP3, E2F1, E2F2, E2F3, E2F6, E2F7, E2F8, E4F1, EAF1, EARS2, EBAG9, EBF2, EBNA1BP2, EBP, ECD, ECE1, ECE2,
ECH1, ECHDC1, ECHDC3, ECSIT, ECT2, EDA, EDC3, EDC4, EDEM2, EDEM3, EDF1, EDRF1, EEA1, EEF1A1, EEF1AKMT1, EEF1AKMT3, EEF1AKMT4, EEF1AKMT4-ECE2, EEF1B2, EEF1D, EEF1E1, EEF1E1-BLOC1S5, EEF1G, EEF2, EEF2K,
EEF2KMT, EEFSEC, EEIG1, EFCAB11, EFCAB13, EFCAB14, EFCAB7, EFEMP2, EFHC1, EFHD1, EFNA1, EFNB2, EFR3A, EFTUD2, EGFL7, EGFR, EGLN2, EGLN3, EGR1, EGR3, EHBP1, EHD1, EHD4, EHF, EHHADH,
EHMT1, EHMT2, EI24, EID1, EID2B, EIF1, EIF1AD, EIF1B, EIF2AK1, EIF2AK2, EIF2AK3, EIF2AK4, EIF2B1, EIF2B2, EIF2B3, EIF2B4, EIF2B5, EIF2D, EIF2S1, EIF2S2, EIF2S3, EIF3A, EIF3B, EIF3D, EIF3E,
EIF3F, EIF3G, EIF3H, EIF3I, EIF3K, EIF3L, EIF3M, EIF4A1, EIF4A2, EIF4A3, EIF4B, EIF4E, EIF4E2, EIF4EBP2, EIF4ENIF1, EIF4G1, EIF4G2, EIF4G3, EIF4H, EIF5, EIF5A2, EIF5B, ELAC1, ELAC2, ELAPOR2,
ELAVL1, ELAVL2, ELF2, ELF3, ELK4, ELL3, ELMO2, ELMOD2, ELMOD3, ELOA, ELOB, ELOC, ELOF1, ELOVL1, ELOVL2, ELOVL3, ELOVL5, ELOVL7, ELP1, ELP2, ELP4, ELP6, EMB, EMC1, EMC10,
EMC2, EMC3, EMC4, EMC6, EMC7, EMC8, EMC9, EME1, EME2, EMG1, EMID1, EML2, EML3, EML6, EMSY, EN2, ENAH, ENDOG, ENDOV, ENGASE, ENKUR, ENO1, ENO3, ENOPH1, ENOSF1,
ENOX2, ENPP3, ENPP4, ENSA, ENTPD2, ENTPD4, ENTPD5, ENTPD6, ENTPD7, ENTPD8, ENTR1, ENTREP3, ENY2, EOGT, EOLA2, EP400P1, EPAS1, EPB41, EPB41L5, EPC1, EPC2, EPG5, EPHB4, EPHB6, EPHX1,
EPHX2, EPHX3, EPM2A, EPM2AIP1, EPN1, EPOR, EPPK1, EPRS1, EPS15L1, EPS8, ERAL1, ERAP1, ERBB2, ERBB3, ERC1, ERC2, ERCC1, ERCC2, ERCC3, ERCC4, ERCC5, ERCC6, ERCC6L, ERCC6L2, ERCC8,
ERF, ERGIC3, ERH, ERI1, ERI2, ERI3, ERICH1, ERICH6, ERLEC1, ERLIN1, ERLIN2, ERMARD, ERMP1, ERP29, ERRFI1, ERV3-1, ESAM, ESCO1, ESF1, ESPL1, ESR2, ESRRA, ESYT1, ESYT2, ETAA1,
ETF1, ETFA, ETFBKMT, ETFDH, ETHE1, ETNK1, ETS2, ETV1, ETV2, ETV3, ETV5, ETV6, EVI5, EVI5L, EVL, EWSR1, EXD1, EXD3, EXO1, EXO5, EXOC1, EXOC2, EXOC3, EXOC4, EXOC5,
EXOC7, EXOC8, EXOG, EXOSC1, EXOSC10, EXOSC2, EXOSC3, EXOSC4, EXOSC5, EXOSC6, EXOSC7, EXOSC8, EXOSC9, EXPH5, EXT1, EXT2, EXTL2, EYA3, EZH1, EZH2, EZR, F11R, F12, F8, FAABTP,
FAAP20, FAAP24, FABP5, FADD, FADS1, FADS2, FAF1, FAF2, FAHD1, FAM111A, FAM111B, FAM114A1, FAM114A2, FAM117A, FAM117B, FAM120A, FAM120AOS, FAM120B, FAM124A, FAM133B, FAM135A, FAM13A, FAM13B, FAM149B1, FAM151B,
FAM156A, FAM161A, FAM168A, FAM168B, FAM171A2, FAM174C, FAM177A1, FAM177B, FAM182B, FAM185A, FAM187A, FAM193B, FAM199X, FAM217B, FAM219B, FAM220A, FAM222A, FAM222B, FAM227A, FAM227B, FAM228B, FAM234A, FAM234B, FAM241A, FAM241B,
FAM24B, FAM32A, FAM3C, FAM43A, FAM47E, FAM50A, FAM53A, FAM53C, FAM76A, FAM76B, FAM78A, FAM81A, FAM86B1, FAM89A, FAM89B, FAN1, FANCA, FANCB, FANCC, FANCD2, FANCE, FANCG, FANCI, FANCL, FANCM,
FAR1, FARP2, FARS2, FASN, FASTK, FASTKD1, FASTKD2, FASTKD3, FASTKD4, FASTKD5, FAU, FAXDC2, FBF1, FBH1, FBL, FBLN7, FBRS, FBXL12, FBXL16, FBXL17, FBXL18, FBXL19, FBXL2, FBXL20, FBXL5,
FBXL6, FBXL9P, FBXO11, FBXO15, FBXO17, FBXO21, FBXO22, FBXO24, FBXO25, FBXO28, FBXO31, FBXO34, FBXO38, FBXO42, FBXO43, FBXO45, FBXO46, FBXO48, FBXO5, FBXO7, FBXO9, FBXW11, FBXW2, FBXW8, FBXW9,
FCER2, FCHO1, FCHO2, FCSK, FDFT1, FDPS, FDX1, FDX2, FDXACB1, FDXR, FECH, FEM1A, FEM1B, FEN1, FER, FERMT2, FERMT3, FERRY3, FGD6, FGF20, FGFR1, FGFR1OP2, FGFR4, FGFRL1, FGGY,
FH, FHAD1, FHIT, FHL2, FIBP, FICD, FIGNL1, FILIP1L, FIP1L1, FIS1, FITM2, FIZ1, FJX1, FKBP10, FKBP14, FKBP1A, FKBP2, FKBP3, FKBP4, FKBP5, FKBP7, FKBP8, FKBPL, FKRP, FKTN,
FLAD1, FLCN, FLNC, FLOT2, FLT3LG, FLVCR1, FLYWCH1, FLYWCH2, FMC1, FMN1, FMNL1, FMNL3, FMO1, FMR1, FNBP1, FNBP1L, FNBP4, FNDC3A, FNDC3B, FNIP1, FNTA, FNTB, FOSB, FOSL2, FOXA3,
FOXD1, FOXD3, FOXJ3, FOXK1, FOXK2, FOXL1, FOXM1, FOXN2, FOXO1, FOXO3, FOXP1, FOXP2, FOXRED1, FOXRED2, FPGS, FRAT1, FRAT2, FREM2, FRG1, FRMD5, FRMD8, FRS2, FRYL, FSAF1, FSCN1,
FSD1, FSD1L, FSTL3, FTH1, FTL, FTO, FTSJ3, FUBP1, FUBP3, FUCA2, FUNDC2, FUOM, FUS, FUT6, FUT8, FUZ, FXN, FXR1, FXR2, FXYD5, FYCO1, FYN, FYTTD1, FZD3, FZD4,
FZD5, FZR1, G0S2, G2E3, G3BP1, G3BP2, G6PC3, GAA, GAB2, GABARAP, GABARAPL2, GABPA, GABPB1, GABPB2, GABRR1, GADD45B, GAGE13, GAK, GALC, GALE, GALK2, GALNS, GALNT10, GALNT11, GALNT18,
GALNT7, GALNT9, GALT, GAN, GANAB, GANC, GAPDH, GAPVD1, GAR1, GAREM2, GARIN5A, GARNL3, GARRE1, GART, GATA2, GATAD1, GATAD2A, GATAD2B, GATB, GATC, GATD1, GATM, GBA1, GBA2, GBF1,
GBX2, GCA, GCC1, GCC2, GCDH, GCFC2, GCHFR, GCN1, GCNT1, GCSH, GDAP1, GDAP2, GDE1, GDF15, GDF5, GDI2, GEMIN2, GEMIN4, GEMIN5, GEMIN6, GEMIN7, GET1, GET3, GET4, GFER,
GFI1B, GFM1, GFM2, GFOD2, GFPT1, GFUS, GGA1, GGA2, GGA3, GGACT, GGCT, GGCX, GGNBP2, GGPS1, GGT1, GHITM, GID4, GID8, GIGYF2, GINS2, GINS3, GIPC1, GIPC2, GIPR, GIT1,
GK, GK5, GKAP1, GLA, GLB1, GLB1L, GLCCI1, GLCE, GLE1, GLG1, GLI4, GLIPR1L2, GLIPR2, GLMN, GLMP, GLO1, GLOD4, GLRX2, GLRX3, GLRX5, GLS, GLS2, GLT8D1, GLT8D2, GLTP,
GLUD1, GLUL, GLYCTK, GLYR1, GM2A, GMEB1, GMEB2, GMFB, GMFG, GMNN, GMPR2, GMPS, GNA11, GNA12, GNA13, GNAI3, GNAS, GNAZ, GNB1, GNB1L, GNB4, GNE, GNG7, GNL1, GNL2,
GNL3L, GNPAT, GNPDA1, GNPDA2, GNPNAT1, GNPTAB, GNPTG, GNS, GOLGA1, GOLGA2, GOLGA3, GOLGA4, GOLGA5, GOLGA8A, GOLGB1, GOLIM4, GOLM2, GOLPH3, GOLPH3L, GOLT1B, GON4L, GOPC, GORAB, GORASP1, GORASP2,
GOSR2, GOT1, GOT2, GP1BB, GPAA1, GPAM, GPANK1, GPAT4, GPATCH11, GPATCH3, GPATCH4, GPATCH8, GPBP1, GPBP1L1, GPC2, GPD2, GPHRA, GPI, GPKOW, GPN1, GPN2, GPN3, GPR107, GPR108, GPR137,
GPR137C, GPR155, GPR158, GPR160, GPR17, GPR176, GPR180, GPR3, GPRASP3, GPS1, GPSM2, GPSM3, GPT2, GPX4, GRAMD1A, GRAMD2B, GRB2, GRHL2, GRHL3, GRHPR, GRINA, GRK4, GRK5, GRK6, GRN,
GRPEL1, GRSF1, GRWD1, GSDMA, GSDMD, GSK3A, GSK3B, GSKIP, GSPT1, GSR, GSTCD, GSTK1, GSTM2, GSTM3, GSTM4, GSTO2, GSTZ1, GTF2A1, GTF2A2, GTF2B, GTF2E1, GTF2F1, GTF2H1, GTF2H3, GTF2H4,
GTF2IRD2, GTF3A, GTF3C1, GTF3C2, GTF3C3, GTF3C5, GTF3C6, GTPBP1, GTPBP10, GTPBP2, GTPBP3, GTPBP4, GTPBP6, GTPBP8, GTSE1, GUCD1, GUCY1B1, GUF1, GUK1, GUSB, GVQW3, GXYLT1, GYG1, GYS1, GZF1
